Breast_O'Brien07_Top100PoorPrognosisGenes
Homo sapiens, GeneSigDB

Supplementary Tables SIb- Top 100 genes associated with Poor prognosis identified using Between Group Analysis in a re-analysis of the van't Veer /et al./ breast cancer dataset  The supplementary tables were not available on the website  therefore obtained through email communication with author.

Tissue: Breast
Study organism: Human
Platform: Agilent Array (custom)
Source paper: PMID 17205517, Top100PoorPrognosisGenes1

Genes (76):
- ADGRG6 (adhesion G protein-coupled receptor G6)
- ADM (adrenomedullin)
- ASPM (assembly factor for spindle microtubules)
- BCL11A (BCL11 transcription factor A)
- BIRC5 (baculoviral IAP repeat containing 5)
- BUB1 (BUB1 mitotic checkpoint serine/threonine kinase)
- CA9 (carbonic anhydrase 9)
- CCL13 (C-C motif chemokine ligand 13)
- CCNB2 (cyclin B2)
- CCNE2 (cyclin E2)
- CDC25A (cell division cycle 25A)
- CDCA7 (cell division cycle associated 7)
- CENPA (centromere protein A)
- CHGB (chromogranin B)
- COL9A3 (collagen type IX alpha 3 chain)
- CP (ceruloplasmin)
- CPLX2 (complexin 2)
- CTSV (cathepsin V)
- DIAPH3 (diaphanous related formin 3)
- DSG1 (desmoglein 1)
- DUSP9 (dual specificity phosphatase 9)
- EXO1 (exonuclease 1)
- FADS2 (fatty acid desaturase 2)
- FDCSP (follicular dendritic cell secreted protein)
- FGB (fibrinogen beta chain)
- FGG (fibrinogen gamma chain)
- FOXM1 (forkhead box M1)
- GGH (gamma-glutamyl hydrolase)
- GSTA3 (glutathione S-transferase alpha 3)
- H1-1 (H1.1 linker histone, cluster member)
- HMGB3 (high mobility group box 3)
- IL6 (interleukin 6)
- KCNH2 (potassium voltage-gated channel subfamily H member 2)
- KCNK5 (potassium two pore domain channel subfamily K member 5)
- KIF14 (kinesin family member 14)
- KIF20A (kinesin family member 20A)
- KIF2C (kinesin family member 2C)
- KRT1 (keratin 1)
- LORICRIN (loricrin cornified envelope precursor protein)
- LY6D (lymphocyte antigen 6 family member D)
- MAD2L1 (mitotic arrest deficient 2 like 1)
- MAGEA1 (MAGE family member A1)
- ME1 (malic enzyme 1)
- MELK (maternal embryonic leucine zipper kinase)
- MMP1 (matrix metallopeptidase 1)
- MMP12 (matrix metallopeptidase 12)
- MMP9 (matrix metallopeptidase 9)
- NEK2 (NIMA related kinase 2)
- NMU (neuromedin U)
- NUSAP1 (nucleolar and spindle associated protein 1)
- PCDH8 (protocadherin 8)
- PCP4 (Purkinje cell protein 4)
- PCSK1 (proprotein convertase subtilisin/kexin type 1)
- PFKP (phosphofructokinase, platelet)
- PHGDH (phosphoglycerate dehydrogenase)
- PIR (pirin)
- PLAAT1 (phospholipase A and acyltransferase 1)
- PRAME (PRAME nuclear receptor transcriptional regulator)
- PRC1 (protein regulator of cytokinesis 1)
- PROM1 (prominin 1)
- PTX3 (pentraxin 3)
- RAB6B (RAB6B, member RAS oncogene family)
- RRM2 (ribonucleotide reductase regulatory subunit M2)
- S100A7 (S100 calcium binding protein A7)
- S100A8 (S100 calcium binding protein A8)
- S100A9 (S100 calcium binding protein A9)
- SCG3 (secretogranin III)
- SLC6A14 (solute carrier family 6 member 14)
- SOX11 (SRY-box transcription factor 11)
- SPAG5 (sperm associated antigen 5)
- TK1 (thymidine kinase 1)
- TRIP13 (thyroid hormone receptor interactor 13)
- TTYH1 (tweety family member 1)
- VGF (VGF nerve growth factor inducible)
- VGLL1 (vestigial like family member 1)
- ZNF367 (zinc finger protein 367)
